CDKN2A
Homo sapiens, miEAA, miRTarBase mature

microRNAs (16):
- hsa-let-7g-5p
- hsa-miR-10b-5p
- hsa-miR-124-3p
- hsa-miR-125b-5p
- hsa-miR-155-5p
- hsa-miR-16-5p
- hsa-miR-192-5p
- hsa-miR-215-5p
- hsa-miR-24-3p
- hsa-miR-296-3p
- hsa-miR-320a-3p
- hsa-miR-34a-5p
- hsa-miR-423-5p
- hsa-miR-455-3p
- hsa-miR-492
- hsa-miR-615-3p
